Organism: Mus musculus
Source: Enrichr library MGI Mammalian Phenotype Level 4 2024
Set type: genes associated with a phenotype
Resource: http://www.informatics.jax.org/

Genes (9):
Abca3, Adgrf5, Crh, Lamp3, Npc1, Npc2, Rcn3, Sftpb, Sftpd

Gene list: Abnormal Surfactant Composition MP:0004781
